CORUM Protein Complexes
Organism: Homo sapiens
Source: Harmonizome
Proteins participating in complexes by manual literature curation

Cohesin complex, incomplete (Smc1b, Crest/Ss18I1): SMC1B, SS18L1
Cohesin complex, incomplete (Smc4, Crest/Ss18I1): SMC4, SS18L1
Anti-SMN protein complex: DDX20, GEMIN2, GEMIN4, SMN1, SNRPB
PAR-3-VE-cadherin complex, endothelial: CDH5, PARD3
Nucleic and chromatin Fanconi complex: FANCA, FANCC, FANCE, FANCF, FANCG
Rab5 GDP/GTP exchange factor complex: RABEP1, RABGEF1
Notch1(N-TM)-Notch1(N-EC) heterodimer complex: NOTCH1
MET-CIN85-SH3GL3-CBL complex, HGF stimulated: CBL, MET, SH3GL3, SH3KBP1
MutS-alpha-PK-zeta complex: MSH2, MSH6, PRKCZ
Splicing-associated factors complex: ALYREF, DEK, RBM8A, RNPS1, SRRM1
BRCA1-IRIS-pre-replication complex: BRCA1, CDC6, GMNN, ORC1
CAK complex (Cdk-activating kinase complex): CCNH, CDK7, MNAT1
C1D homodimer protein: C1D
Remodeling and spacing factor (RSF) complex: RSF1, SMARCA5
Rab27a-melanophilin-myosin-Va complex: MLPH, MYO5A, RAB27A
Il3rb1-Shc-Ship complex, IL-3 stimulated: CSF2RB, INPP5D, SHC1
Ship-Shc complex, IL-3 stimulated: INPP5D, SHC1
Sarcoglycan-sarcospan complex SG-SPN: SGCA, SGCB, SGCD, SGCG, SSPN
Checkpoint 9-1-1 complex: HUS1, RAD1, RAD9A
Protein phosphatase 4 complex: PPP4C, PPP4R2
  The complex formed by the catalytic subunit of protein phosphatase 4 plus a regulatory subunit. (Gene Ontology, GO_0030289)
Lab-Grb2 complex, BCR stimulated: GRB2, LAT2
Cohesin complex, incomplete (Sycp1, Crest/Ss18I1, Rec8): REC8, SS18L1, SYCP1
BCR-ABL (p185 fusion protein)-GRB2 complex: GRB2
TNF-alpha/NF-kappa B signaling complex 8: CDC37, FKBP5, HSP90AA1, HSP90AB1, IKBKE, KTN1
Exon junction complex (mRNA splicing-dependent): PRPF8, SRRM1
GammaH2AFX-NDHII-Ku70-DNA complex: DHX9, H2AX, XRCC6
Ubiquitin E3 ligase (ASB1, TCEB1, TCEB2, CUL5, RNF7): ASB1, CUL5, RNF7, ELOC, ELOB
ORC 2-5 complex (origin recognition 2-5 complex): ORC2, ORC3, ORC4, ORC5
PCNA-MutS-alpha-DNA initial complex: MSH2, MSH6, PCNA
PLC-gamma-2-Lyn-FcR-gamma complex: FCGR1A, LYN, PLCG2
